eosinophil chemotaxis
Homo sapiens, Gene Ontology annotations

The movement of an eosinophil in response to an external stimulus.

Identifier: GO:0048245
Parent terms: is a granulocyte chemotaxis; is a eosinophil migration
Aspect: biological process
Evidence codes: IBA biological aspect of ancestor; IDA direct assay; IEA electronic annotation

Genes annotated directly (8):
- CCL11 (C-C motif chemokine ligand 11): involved in, IDA PMID:10072545; IBA; IEA
- CCL13 (C-C motif chemokine ligand 13): involved in, IDA PMID:10072545; IBA
- CCL24 (C-C motif chemokine ligand 24): involved in, IDA PMID:10072545; IBA
- CCL3 (C-C motif chemokine ligand 3): involved in, IDA PMID:10072545
- CCL5 (C-C motif chemokine ligand 5): involved in, IDA PMID:16778803; IBA
- CCL7 (C-C motif chemokine ligand 7): involved in, IDA PMID:10072545; IBA
- LGALS3 (galectin 3): involved in, IDA PMID:10925302; IBA
- SCG2 (secretogranin II): involved in, IDA PMID:9473216; IBA

Genes annotated directly: involved in, IBA (12):
CCL1 CCL16 CCL19 CCL2 CCL21 CCL22 CCL25 CCL26 CCL4 CCL4L1 CCL8 CX3CL1
